microRNA set: GO0070688 mll5 l complex
Species: Homo sapiens
Database: miEAA, miRWalk GO mature

microRNAs (52):
hsa-miR-193b-3p hsa-miR-103a-3p hsa-miR-92b-3p hsa-miR-324-5p hsa-miR-3176 hsa-miR-671-5p hsa-miR-30a-5p hsa-miR-23b-3p hsa-miR-125b-5p hsa-miR-1-3p hsa-miR-15b-5p hsa-miR-183-5p hsa-miR-16-5p hsa-miR-455-3p hsa-miR-769-5p hsa-miR-17-5p hsa-miR-196a-5p hsa-let-7c-5p hsa-miR-26a-5p hsa-miR-221-3p hsa-miR-23a-3p hsa-miR-149-5p hsa-miR-1296-5p hsa-miR-215-5p hsa-miR-320a-3p
hsa-miR-644a hsa-miR-505-3p hsa-miR-125a-5p hsa-miR-378a-3p hsa-miR-615-3p hsa-miR-26b-5p hsa-miR-335-5p hsa-miR-1303 hsa-miR-484 hsa-miR-940 hsa-miR-185-5p hsa-miR-326 hsa-miR-222-3p hsa-miR-19b-3p hsa-miR-124-3p hsa-miR-1307-3p hsa-miR-1295a hsa-let-7b-5p hsa-miR-192-5p hsa-miR-454-3p hsa-miR-92a-3p hsa-miR-100-5p hsa-miR-93-3p hsa-miR-1301-3p hsa-miR-744-5p
hsa-miR-18a-5p hsa-let-7a-5p
